# contractile ring

Organism: Danio rerio
Source: Gene Ontology annotations
Aspect: cellular component
Evidence codes: IBA biological aspect of ancestor

A cytoskeletal structure composed of filamentous protein that forms beneath the membrane of many cells or organelles, in the plane of cell or organelle division. Ring contraction is associated with centripetal growth of the membrane that divides the cytoplasm of the two daughter cells or organelles.

Genes annotated directly (1):
- alkbh4 (alkB homolog 4, lysine demethylase): is active in, IBA

Further genes annotated to more specific terms (3):
rtknb, anln, rtkna

Identifier: GO:0070938
Parent terms: is a cellular anatomical structure
Child terms with annotated genes: actomyosin contractile ring (3)
